Organism: Homo sapiens
Source: miEAA, NPInter mature

microRNAs (3):
hsa-miR-369-3p, hsa-miR-374a-3p, hsa-miR-374b-3p

microRNA set: NONHSAG048078
